triterpenoid biosynthetic process
Rattus norvegicus, Gene Ontology annotations

The chemical reactions and pathways resulting in the formation of triterpenoid compounds, terpenoids with six isoprene units.

Identifier: GO:0016104
Synonyms: triterpenoid anabolism; triterpenoid biosynthesis; triterpenoid formation; triterpenoid synthesis
Parent terms: is a triterpenoid metabolic process; is a terpenoid biosynthetic process
Aspect: biological process
Evidence codes: IEA electronic annotation

Genes annotated directly (2):
- Lss (lanosterol synthase): involved in, IEA
- Spatc1l (spermatogenesis and centriole associated 1-like): involved in, IEA
